Organism: Danio rerio
Source: Alliance of Genome Resources curated wild-type expression
Aspect: zebrafish anatomy

Genes expressed here (28):
- barhl1a (BarH like homeobox 1a): (Adult, RNA in situ) PMID:19371731
- barhl1b (BarH like homeobox 1b): (Adult, RNA in situ) PMID:19371731
- gabbr1a (gamma-aminobutyric acid type B receptor subunit 1a): (Adult, immunohistochemistry) PMID:18633686
- gabra1 (gamma-aminobutyric acid type A receptor subunit alpha1): (Adult, immunohistochemistry) PMID:18633686
- gad2 (glutamate decarboxylase 2): (Adult, immunohistochemistry) PMID:18633686
- gfod1 (Gfo/Idh/MocA-like oxidoreductase domain containing 1): (Adult, RNA in situ) PMID:32197942
- gfod2 (Gfo/Idh/MocA-like oxidoreductase domain containing 2): (Adult, RNA in situ) PMID:32197942
- mbpa (myelin basic protein a): (Adult, RNA in situ) PMID:19371731
- nlgn1 (neuroligin 1): (Adult, RNA in situ) PMID:20063411
- nlgn2a (neuroligin 2a): (Adult, RNA in situ) PMID:20063411
- nlgn2b (neuroligin 2b): (Adult, RNA in situ) PMID:20063411
- nlgn3a (neuroligin 3a): (Adult, RNA in situ) PMID:20063411
- nlgn3b (neuroligin 3b): (Adult, RNA in situ) PMID:20063411
- opn6a (opsin 6, group member a): (Adult, RNA in situ) PMID:26450929
- opn6b (opsin 6, group member b): (Adult, RNA in situ) PMID:26450929
- opn7a (opsin 7, group member a): (Adult, RNA in situ) PMID:26450929
- opn7b (opsin 7, group member b): (Adult, RNA in situ) PMID:26450929
- opn7c (opsin 7, group member c): (Adult, RNA in situ) PMID:26450929
- opn7d (opsin 7, group member d): (Adult, RNA in situ) PMID:26450929
- opn8a (opsin 8, group member a): (Adult, RNA in situ) PMID:26450929
- opn8b (opsin 8, group member b): (Adult, RNA in situ) PMID:26450929
- opn8c (opsin 8, group member c): (Adult, RNA in situ) PMID:26450929
- prr12a (proline rich 12a): (Adult, RNA in situ) PMID:38674426
- prr12b (proline rich 12b): (Adult, RNA in situ) PMID:38674426
- slc17a7a (solute carrier family 17 member 7a): (Adult, RNA in situ) PMID:19371731
- slc2a3b (solute carrier family 2 member 3b): (Adult, RNA in situ) PMID:31507372
- st8sia2 (ST8 alpha-N-acetyl-neuraminide alpha-2,8-sialyltransferase 2): (Adult, RNA in situ) PMID:18095350
- st8sia4 (ST8 alpha-N-acetyl-neuraminide alpha-2,8-sialyltransferase 4): (Adult, RNA in situ) PMID:18095350

Further genes annotated to more specific terms (8):
atxn7, dyrk1aa, dyrk1ab, neurod1, reln, relnl, sncb, srrm4

Structure: granular layer valvula cerebelli
Portion of tissue which is part of the valvula cerebelli and consists largely of axons and dendrites.
Identifier: ZFA:0000766
Parent terms: is a anatomical entity; is a portion of tissue; part of valvula cerebelli
Child terms with annotated genes: cerebellar granule cell (9)
